SDR42E1
Homo sapiens, miEAA, miRTarBase mature

microRNAs (19):
hsa-let-7a-5p hsa-let-7b-5p hsa-let-7c-5p hsa-let-7d-5p hsa-let-7e-5p hsa-let-7f-5p hsa-let-7g-5p hsa-let-7i-5p hsa-miR-202-3p hsa-miR-202-5p hsa-miR-3927-3p hsa-miR-4458 hsa-miR-4484 hsa-miR-4500 hsa-miR-4650-3p hsa-miR-548an hsa-miR-6768-3p hsa-miR-6831-5p hsa-miR-98-5p
